Disease: hypomagnesemia, seizures, and impaired intellectual development 1
Species: Homo sapiens
Database: GenCC gene-disease validity submissions
Identifier: MONDO:0020787

Genes (1):
- CNNM2 (cyclin and CBS domain divalent metal cation transport mediator 2): definitive (semidominant, ClinGen) PMID:21397062 PMID:24699222; strong (autosomal dominant, Illumina) PMID:21397062 PMID:24699222; strong (autosomal recessive, Labcorp Genetics (formerly Invitae)) PMID:24699222 PMID:30026055; strong (autosomal dominant, G2P) PMID:21397062 PMID:24699222; 1 more
